Disease: congenital dyserythropoietic anemia type Ib
Species: Drosophila melanogaster
Database: Alliance of Genome Resources disease annotations
Description: A congenital dyserythropoietic anemia type I that has material basis in homozygous or compound heterozygous mutation in the C15ORF41 gene on chromosome 15q14.
Identifier: DOID:0111397
Synonyms: CDAN1B; CDA, type Ib; CDIN1-RELATED CONDITION; CONGENITAL DYSERYTHROPOIETIC ANEMIA TYPE TYPE 1B
Parent terms: is a autosomal recessive disease; is a congenital dyserythropoietic anemia type I
Evidence codes: IEA electronic annotation

Associated genes (1):
- CG12713 (uncharacterized protein): implicated via orthology, IEA based on CDIN1 (Hsa)
